Compound: Ataciguat
Species: Homo sapiens
Database: DSigDB
Evidence: PubChem bioassay activity

Targets (2):
- NR3C1 (nuclear receptor subfamily 3 group C member 1): Potency 26.8325 uM
- PPARG (peroxisome proliferator activated receptor gamma)
